o-Phthalaldehyde
Homo sapiens, DSigDB

Evidence: text mining of abstracts

Genes named with it (1):
- BBS9 (Bardet-Biedl syndrome 9): PMID 21400323, 21567328, 22142597, 24645508, 24633404, 21563681
